# endomyocardial fibrosis

Organism: Caenorhabditis elegans
Source: Alliance of Genome Resources disease annotations
Evidence codes: IEA electronic annotation

A condition characterized by the thickening of the ventricular ENDOCARDIUM and subendocardium (MYOCARDIUM), seen mostly in children and young adults in the TROPICAL CLIMATE. The fibrous tissue extends from the apex toward and often involves the HEART VALVES causing restrictive blood flow into the respective ventricles (CARDIOMYOPATHY, RESTRICTIVE).

Associated genes (1):
- acn-1 (Inactive angiotensin-converting enzyme-related protein): marker via orthology, IEA based on Ace (Rno)

Identifier: DOID:12932
Synonyms: African endomyocardial fibrosis; Becker's disease; Endomyocardial Fibroses; endomyocardial sclerosis; obscure African cardiomyopathy
Parent terms: is a cardiomyopathy; is a restrictive cardiomyopathy
